Organism: Homo sapiens
Source: Harmonizome dataset Pathway Commons Protein-Protein Interactions
Set type: interacting protein
Association: protein-protein associations from low-throughput or high-throughput protein-protein interaction data
Measurement: association by data aggregation

Genes (485):
AARS2, AASS, ABCB7, ABHD12, ACAD9, ACADVL, ACOT8, ACOT9, ACTB, AFG3L2, AGK, AIFM1, ALDH18A1, ALDH1B1, ALDH1L2, ALDH2, ALG1, ALYREF, AP2M1, ARCN1, ARL8A, ASPH, ATAD3A, ATAD3B, ATP1A1,
ATP1B3, ATP2A2, ATP5F1A, ATP5F1B, ATP5F1C, ATP5F1D, ATP5MF, ATP5MG, ATP5MK, ATP5PB, ATP5PD, ATP5PF, ATP5PO, ATXN10, ATXN2L, AUP1, AURKB, BAG2, BAX, BCAP31, BSG, BZW1, C1QBP, C3, CALM1,
CANX, CCDC124, CCDC47, CCDC85C, CCT2, CCT5, CCT7, CDIPT, CEPT1, CHCHD1, CHCHD3, CHCHD6, CHP1, CLPB, CLPP, CLPX, CLTA, COQ8A, COX17, COX4I1, COX5A, COX6C, COXFA4, CSE1L, CYB5B,
CYB5R3, DAD1, DAP3, DBT, DDX28, DHCR7, DHRS7, DHRS7B, DHX30, DLD, DNAJA1, DNAJA2, DNAJA3, DNAJA4, DNAJC11, DNAJC7, DPM1, ECH1, ECI1, ECPAS, EEF1B2, EEF1G, EEF2, EIF2S1, EIF4A1,
ELOB, ELOC, EMD, EPHX1, EPRS1, ERAL1, ERLIN2, ESYT2, ETFA, FAM162A, FAM186B, FANCD2, FANCI, FARS2, FASTKD1, FASTKD2, FKBP8, FLAD1, GADD45GIP1, GCN1, GID8, GIGYF1, GLDC, GLUD1, GNB3,
GRPEL1, GRSF1, GTF3C3, GTF3C5, GTPBP10, HACD3, HADHA, HADHB, HARS2, HDHD5, HK1, HM13, HNF4A, HNRNPD, HNRNPDL, HNRNPK, HNRNPM, HSD17B10, HSD17B12, HSP90AA1, HSP90AB1, HSPA1B, HSPA6, HSPA9, HSPBP1,
HSPD1, IARS1, IGF2BP2, IMMT, IMPDH2, IRAK1, IRS4, ISCA1, KARS1, KPNA2, KPNB1, KRTCAP2, LAMP1, LETM1, LMAN1, LMAN2, LONP1, LRPPRC, LYPLAL1, M6PR, MAD2L1, MAIP1, MALSU1, MARS1, MCAT,
MCCC2, MCU, ME2, METTL17, MLF2, MLLT11, MMAB, MMS19, MMUT, MOV10, MRM1, MRM3, MRPL1, MRPL10, MRPL11, MRPL12, MRPL13, MRPL14, MRPL15, MRPL16, MRPL17, MRPL18, MRPL19, MRPL2, MRPL20,
MRPL21, MRPL22, MRPL24, MRPL27, MRPL28, MRPL3, MRPL32, MRPL37, MRPL39, MRPL4, MRPL40, MRPL41, MRPL43, MRPL44, MRPL46, MRPL47, MRPL48, MRPL49, MRPL50, MRPL51, MRPL54, MRPL55, MRPL58, MRPL9, MRPS10,
MRPS11, MRPS14, MRPS15, MRPS16, MRPS17, MRPS18A, MRPS18B, MRPS2, MRPS21, MRPS22, MRPS23, MRPS24, MRPS25, MRPS26, MRPS27, MRPS28, MRPS30, MRPS31, MRPS34, MRPS35, MRPS5, MRPS6, MRPS7, MRPS9, MRRF,
MTA2, MTG1, MTIF2, MTPAP, MTRES1, NAP1L1, NDUFA13, NDUFA5, NDUFA8, NDUFA9, NDUFAF3, NDUFAF4, NDUFS1, NDUFS2, NDUFS3, NDUFS7, NDUFS8, NDUFV1, NGRN, NIPSNAP1, NME4, NOA1, NOMO3, NSUN4, NUCLEOLIN,
NUP205, OAT, OSBPL8, OXA1L, PABPC1, PARP1, PARS2, PCBP1, PCBP2, PCCB, PCNA, PCYOX1, PDK3, PGAM5, PGRMC1, PGRMC2, PHB1, PHB2, PHGDH, PMPCA, PMPCB, PNKD, PNPT1, POLDIP2, POLR2H,
POLRMT, PPP2CB, PPP2R1A, PPP2R1B, PPP2R5C, PPP6C, PRDX4, PRDX5, PRKDC, PRORP, PSMD2, PSMD6, PTCD1, PTCD3, PTRH2, PUS1, PUSL1, PYCR2, RAB10, RAB11A, RAB14, RAB1B, RAB21, RAB5C, RAB6A,
RAB7A, RAD23A, RANBP1, RANBP9, RARS2, RBBP4, RBFA, RCC1L, RCN2, RFT1, RPL12, RPL13, RPL15, RPL17, RPL18, RPL19, RPL21, RPL22, RPL23, RPL23A, RPL26, RPL27, RPL29, RPL3, RPL35,
RPL36, RPL4, RPL5, RPL6, RPL7, RPL8, RPLP1, RPLP2, RPN1, RPN2, RPS14, RPS27, RPS28, RPS3A, RPS4X, RPS6, RPSA, RPUSD3, RPUSD4, RUVBL1, RUVBL2, SACM1L, SARS2, SCAMP3, SCO2,
SDF4, SDHA, SEC22B, SEC61A1, SEC61B, SERBP1, SFXN1, SHMT2, SKP1, SLC16A1, SLC1A5, SLC25A1, SLC25A10, SLC25A11, SLC25A12, SLC25A13, SLC25A18, SLC25A3, SLC25A4, SLC25A5, SLC25A6, SLC37A4, SLC3A2, SLIRP, SMC4,
SNRPF, SPTLC1, SRPRB, SRSF2, SSBP1, SSR1, SSR3, SSR4, ST13, STAT2, STAT3, STIP1, STOML2, STUB1, SUCLA2, SUPV3L1, SV2A, SYNGR1, SYNJ2BP, TAGLN2, TARS2, TECR, TEFM, TFAM, TFB1M,
TFRC, THNSL1, TIMM10, TIMM21, TIMM23, TIMM50, TM9SF2, TMED10, TMED2, TMEM109, TMEM205, TMEM33, TMLHE, TMX1, TNPO2, TNPO3, TNS2, TOMM22, TOMM70, TOP1, TRIM28, TRMT10C, TRUB2, TTC1, TUBB,
TUBB2A, TUBB3, TUBB4A, TUBB4B, TUBB6, TUFM, TWNK, TXN, UBC, UBE2C, UFL1, UQCRC1, UQCRC2, UQCRFS1, USP7, VAMP3, VAPA, VARS2, VAT1, VDAC1, VDAC2, VDAC3, VIM, XPO1, XPO5,
XPOT, XRCC5, YARS2, YBX1, YME1L1, YWHAB, YWHAE, YWHAZ, ZMPSTE24, ZNG1F

Gene list: CPT2
carnitine palmitoyltransferase 2. The protein encoded by this gene is a nuclear protein which is transported to the mitochondrial inner membrane. Together with carnitine palmitoyltransferase I, the encoded protein oxidizes long-chain fatty acids in the mitochondria. Defects in this gene are associated with mitochondrial long-chain fatty-acid (LCFA) oxidation disorders. [provided by RefSeq, Jul 2008] (NCBI Entrez Gene Database, 1376)
Link: http://www.ncbi.nlm.nih.gov/gene/1376
